Relations of Homo sapiens SCRN1 in MSigDB transcription factor motif sets, through Pathway Commons

SCRN1 has its expression controlled by BACH1; BACH2; CBFA2T2; CBFA2T3; FOXF2; JUN; NFE2; NR1H4; POU2F1; POU3F1; POU3F2; REPIN1; RUNX1; YY1.